Phenotype: pigmentation
Species: Danio rerio
Database: ZFIN single-gene phenotypes, by affected structure or process
Description: The accumulation of pigment in an organism, tissue or cell, either by increased deposition or by increased number of cells.
Identifier: GO:0043473
Parent terms: is a biological_process
Child terms with annotated genes: cellular pigmentation (58); pigment metabolic process involved in pigmentation (1); pigment accumulation (14); developmental pigmentation (76)
Aspect: biological process

Genes whose perturbation gives this phenotype (148):
- abca12 (ATP binding cassette subfamily A member 12): (disrupted) WT + MO1-abca12 ZDB-PUB-110811-13
- abhd11 (abhydrolase domain containing 11): (disrupted) abhd11<hi3305Tg/hi3305Tg> ZDB-PUB-040708-1; (arrested) abhd11<hi3305Tg/hi3305Tg> ZDB-PUB-040708-1
- adgra2 (adhesion G protein-coupled receptor A2): (process quality) adgra2<w192/+>; adgra2<s985/+>; w61Tg ZDB-PUB-161217-9; (process quality) adgra2<w192/w192>; w61Tg ZDB-PUB-161217-9; (process quality) adgra2<s984/s984> ZDB-PUB-150609-10; 2 more
- alg13 (ALG13 UDP-N-acetylglucosaminyltransferase subunit): (decreased occurrence) AB + MO1-alg13 ZDB-PUB-100105-30
- ambra1a (autophagy and beclin 1 regulator 1a): (delayed) WT + MO2-ambra1a ZDB-PUB-130201-15; (delayed) WT + MO1-ambra1a + MO4-tp53 ZDB-PUB-130201-15; (delayed) WT + MO1-ambra1a ZDB-PUB-130201-15
- ambra1b (autophagy and beclin 1 regulator 1b): (delayed) WT + MO1-ambra1b ZDB-PUB-130201-15; (delayed) WT + MO1-ambra1b + MO4-tp53 ZDB-PUB-130201-15; (delayed) WT + MO2-ambra1b ZDB-PUB-130201-15
- ap1s1 (adaptor related protein complex 1 subunit sigma 1): (decreased occurrence) WT + MO1-ap1s1 ZDB-PUB-081217-12
- arl6ip1 (ARL6 interacting reticulophagy regulator 1): (disrupted) AB + MO2-arl6ip1 ZDB-PUB-090105-14; (disrupted) AB + MO1-arl6ip1 ZDB-PUB-090105-14
- atp6v0ca (ATPase H+ transporting V0 subunit ca): (decreased occurrence) atp6v0ca<hi1207Tg/hi1207Tg> ZDB-PUB-080826-21; (disrupted) atp6v0ca<hi1207Tg/hi1207Tg> ZDB-PUB-020521-9
- atp6v1e1b (ATPase H+ transporting V1 subunit E1b): (disrupted) atp6v1e1b<hi577aTg/hi577aTg> ZDB-PUB-020521-9
- atp6v1h (ATPase H+ transporting V1 subunit H): (decreased occurrence) atp6v1h<hi923Tg/hi923Tg> ZDB-PUB-080826-21; (disrupted) TU + MO1-atp6v1h ZDB-PUB-121206-42; (disrupted) atp6v1h<hi923Tg/hi923Tg> ZDB-PUB-020521-9
- atp7a (ATPase copper transporting alpha): (disrupted) atp7a<j246/+>; atp7a<vu69/+> ZDB-PUB-080311-2; (process quality) WT + MO1-atp7a ZDB-PUB-101222-43; (disrupted) atp7a<gw71/+>; atp7a<vu69/+> (AB) ZDB-PUB-081121-9; 3 more
- b3galt6 (beta-1,3-galactosyltransferase 6): (disrupted) b3galt6<cmg20/cmg20> ZDB-PUB-201229-37
- bch: (process quality) bch<ti282b/ti282b> ZDB-PUB-970210-16
- blc: (process quality) blc<ts23/ts23> ZDB-PUB-970210-16; (process quality) blc<ty89/ty89> ZDB-PUB-970210-16; (process quality) blc<th204b/th204b> ZDB-PUB-970210-16
- blr: (process quality) blr<tu29c/tu29c> ZDB-PUB-970210-16; (process quality) blr<tx3/tx3> ZDB-PUB-970210-16; (process quality) blr<tq262b/tq262b> ZDB-PUB-970210-16; 4 more
- bnc2 (basonuclin zinc finger protein 2): (process quality) bnc2<utr16e1/utr16e1> ZDB-PUB-130709-8; (disrupted) bnc2<utr16e1/utr16e1> ZDB-PUB-091215-35; (disrupted) bnc2<j10e1/j10e1> ZDB-PUB-091215-35
- bru: (process quality) bru<m148/m148> (AB) ZDB-PUB-970210-22
- cax1 (cation/H+ exchanger protein 1): (decreased occurrence) AB + MO3-cax1 ZDB-PUB-100702-3; (decreased occurrence) AB + MO1-cax1 ZDB-PUB-100702-3
- ccdc28b (coiled-coil domain containing 28B): (process quality) WT + MO3-ccdc28b ZDB-PUB-121005-23; (process quality) WT + MO3-ccdc28b ZDB-PUB-180223-15; (process quality) WT + CRISPR1-ccdc28b + CRISPR2-ccdc28b ZDB-PUB-180223-15
- cco: (process quality) cco<ty86b/ty86b> ZDB-PUB-970210-16; (process quality) cco<ta87/ta87> ZDB-PUB-970210-16
- chm (CHM Rab escort protein): (increased occurrence) chm<ru848/ru848> ZDB-PUB-090106-39
- coo: (process quality) coo<tm130f/tm130f> ZDB-PUB-970210-16; (process quality) coo<tw33/tw33> ZDB-PUB-970210-16
- csf1ra (colony stimulating factor 1 receptor, a): (disrupted) csf1ra<j4e1/j4e1> ZDB-PUB-080218-7
- ctr9 (CTR9 component of Paf1/RNA polymerase II complex): (arrested) WT + MO1-ctr9 ZDB-PUB-110316-17; (arrested) ctr9<la961/la961> (AB) ZDB-PUB-110316-17
- dfd: (process quality) dfd<tj241a/tj241a> ZDB-PUB-970210-16
- disc1 (DISC1 scaffold protein): (occurrence) disc1<fh291/fh291> (AB) ZDB-PUB-110901-1
- dlat (dihydrolipoamide S-acetyltransferase (E2 component of pyruvate dehydrogenase complex)): (increased amount) dlat<m631/m631> ZDB-PUB-130402-1
- dnm2b (dynamin 2b): (disrupted) AB + MO1-dnm2b ZDB-PUB-130308-23
- duc: (disrupted) duc<utr19e1/+> ZDB-PUB-080218-7
- dync1h1 (dynein, cytoplasmic 1, heavy chain 1): (process quality) dync1h1<hi3684Tg/hi3684Tg> ZDB-PUB-141210-13; (process quality) WT + MO1-dync1h1 + MO4-tp53 ZDB-PUB-141210-13; (process quality) dync1h1<vu76/+>; dync1h1<hi3684Tg/+> ZDB-PUB-141210-13; 1 more
- ebna1bp2 (EBNA1 binding protein 2): (delayed) ebna1bp2<hi3625aTg/hi3625aTg> ZDB-PUB-040708-1
- ednrba (endothelin receptor type Ba): (disrupted) ednrba<b140/b140> ZDB-PUB-080218-7
- eif3ea (eukaryotic translation initiation factor 3, subunit E, a): (disrupted) WT + MO1-eif3ea ZDB-PUB-071001-14; (disrupted) eif3ea<hi2470Tg/hi2470Tg> ZDB-PUB-071001-14
- eif3g (eukaryotic translation initiation factor 3, subunit G): (delayed) eif3g<hi3663Tg/hi3663Tg> ZDB-PUB-040708-1
- eif3hb (eukaryotic translation initiation factor 3, subunit H, b): (decreased occurrence) AB + MO1-eif3hb ZDB-PUB-100105-30
- enz: (disrupted) enz<b431> (AB) ZDB-PUB-080801-14
- esco2 (establishment of sister chromatid cohesion N-acetyltransferase 2): (disrupted) WT + MO1-esco2 ZDB-PUB-110609-59
- fad: (process quality) fad<tp94c/tp94c> ZDB-PUB-970210-16; (process quality) fad<tk224/tk224> ZDB-PUB-970210-16; (process quality) fad<tc7b/tc7b> ZDB-PUB-970210-16; 2 more
- fhl1a (four and a half LIM domains 1a): (decreased process quality) WT + MO1-fhl1a ZDB-PUB-130312-7; (decreased process quality) WT + MO2-fhl1a ZDB-PUB-130312-7; (decreased process quality) WT + MO1-fhl1a + MO2-fhl1a + MO4-tp53 ZDB-PUB-130312-7; 1 more
- foxd3 (forkhead box D3): (disrupted) foxd3<m188/m188> (AB) ZDB-PUB-970210-31
- foxm1 (forkhead box M1): (delayed) sd2Tg; y1Tg + MO1-foxm1 ZDB-PUB-050818-2
- ful: (process quality) ful<tq279/tq279> ZDB-PUB-970210-17; (process quality) ful<m133/m133> (AB) ZDB-PUB-970210-17; (process quality) ful<m157/m157> (AB) ZDB-PUB-970210-17
- gal (galanin and GMAP prepropeptide): (process quality) gal<t12ae/t12ae> ZDB-PUB-200108-6
- galr1a (galanin receptor 1a): (process quality) galr1a<t1npm/t1npm> ZDB-PUB-200108-6; (process quality) galr1a<t14ae/t14ae> ZDB-PUB-200108-6
- gart (phosphoribosylglycinamide formyltransferase): (disrupted) gart<hi3526bTg/hi3526bTg> ZDB-PUB-090706-19
- gas7a (growth arrest specific 7a): (process quality) TU + MO2-gas7a ZDB-PUB-121102-19
- gdf6a (growth differentiation factor 6a): (increased occurrence) gdf6a<s327/s327> ZDB-PUB-191226-14; (process quality) gdf6a<m233/m233> (AB) ZDB-PUB-970210-22
- gja4 (gap junction protein alpha 4): (process quality) gja4<ou2025/ou2025> ZDB-PUB-151125-6; (disrupted) gja4<t32241/t32241> ZDB-PUB-141224-9; (process quality) gja4<t32241/t32241> ZDB-PUB-150429-6
- gja5b (gap junction protein, alpha 5b): (process quality) gja5b<t1/t1> ZDB-PUB-150429-6; (process quality) gja5b<t1/t1> ZDB-PUB-151125-6; (process quality) gja5b<dtq270/dtq270> ZDB-PUB-120209-9; 5 more
- gmps (guanosine monophosphate synthase): (disrupted) AB + MO1-gmps ZDB-PUB-090706-19
- grk3 (G protein-coupled receptor kinase 3): (disrupted) AB + MO2-grk3 ZDB-PUB-090616-35
- h2az2a (H2A.Z variant histone 2a): (decreased occurrence) WT + MO1-h2az2a ZDB-PUB-200227-2
- hdac1 (histone deacetylase 1): (disrupted) hdac1<b382/b382> ZDB-PUB-071219-5
- htra1a (HtrA serine peptidase 1a): (decreased occurrence) WT + MO1-htra1a ZDB-PUB-120907-8
- ier3ip1 (immediate early response 3 interacting protein 1): (delayed) sd2Tg; y1Tg + MO1-ier3ip1 ZDB-PUB-050818-2
- igfbp7 (insulin like growth factor binding protein 7): (delayed) AB/TU + MO1-igfbp7 ZDB-PUB-090629-14; (delayed) AB/TU + MO2-igfbp7 ZDB-PUB-090629-14
- igsf11 (immunoglobulin superfamily member 11): (disrupted) igsf11<utr15e1/utr15e1> ZDB-PUB-080218-7
- impdh1a (inosine monophosphate dehydrogenase 1a): (process quality) AB + MO1-impdh1a ZDB-PUB-150226-2
- ivy: (process quality) ivy<tp30/tp30> ZDB-PUB-970210-16; (process quality) ivy<tm271a/tm271a> ZDB-PUB-970210-16
- kcnj13 (potassium inwardly rectifying channel subfamily J member 13): (process quality) kcnj13<db230/+> ZDB-PUB-140513-142; (disrupted) kcnj13<td15/+> ZDB-PUB-061205-14; (disrupted) kcnj13<td15/td15> ZDB-PUB-061205-14; 4 more
- kita (KIT proto-oncogene, receptor tyrosine kinase a): (disrupted) kita<b5/b5> ZDB-PUB-080218-7; (process quality) kita<b134/b134> ZDB-PUB-150429-6; (process quality) kita<w34b/w34b> (AB) ZDB-PUB-090324-10
- lef1 (lymphoid enhancer binding factor 1): (disrupted) WT + MO1-lef1 ZDB-PUB-051019-12
- leo1 (LEO1 component of Paf1/RNA polymerase II complex): (disrupted) leo1<la1186/la1186> ZDB-PUB-100302-4
- loxa (lysyl oxidase a): (disrupted) WT + MO2-loxa ZDB-PUB-080512-9
- masp1 (MBL associated serine protease 1): (process quality) AB + MO4-masp1 ZDB-PUB-170305-1; (process quality) AB + MO4-masp1 + MO4-tp53 ZDB-PUB-170305-1
- mitfa (melanocyte inducing transcription factor a): (decreased occurrence) mitfa<zf2192Tg/zf2192Tg> (TU) ZDB-PUB-180924-5; (disrupted) mitfa<w2/w2> ZDB-PUB-141224-9; (decreased occurrence) AB + MO2-mitfa ZDB-PUB-190125-2; 1 more
- miz: (process quality) miz<m293/m293> (AB) ZDB-PUB-970210-22
- mlk: (process quality) mlk<tg2/tg2> ZDB-PUB-970210-16; (process quality) mlk<tv10/tv10> ZDB-PUB-970210-16; (process quality) mlk<te1a/te1a> ZDB-PUB-970210-16
- mpnd (MPN domain containing): (decreased occurrence) AB + MO1-mpnd ZDB-PUB-100105-30
- mycbp2 (MYC binding protein 2): (process quality) mycbp2<tn207b/tn207b> ZDB-PUB-970210-36; (process quality) mycbp2<ts208/ts208> ZDB-PUB-970210-35; (process quality) mycbp2<tj236/tj236> ZDB-PUB-970210-36; 29 more
- myh9a (myosin, heavy chain 9a, non-muscle): (disrupted) AB + MO3-myh9a ZDB-PUB-141203-64
- nr3c1 (nuclear receptor subfamily 3, group C, member 1 (glucocorticoid receptor)): (delayed) WT + MO3-nr3c1 ZDB-PUB-110317-12; (delayed) WT + MO2-nr3c1 ZDB-PUB-110317-12
- nrarpa (NOTCH regulated ankyrin repeat protein a): (disrupted) WT + MO1-nrarpa ZDB-PUB-051019-12
- obn: (disrupted) obn<j198e1/j198e1> ZDB-PUB-080218-7
- oca2 (oculocutaneous albinism II): (decreased occurrence) TU + MO1-oca2 ZDB-PUB-160109-4
- otud5b (OTU deubiquitinase 5b): (decreased occurrence) AB + MO1-otud5b ZDB-PUB-100105-30
- paics (phosphoribosylaminoimidazole carboxylase, phosphoribosylaminoimidazole succinocarboxamide synthetase): (disrupted) paics<hi2688Tg/hi2688Tg> ZDB-PUB-090706-19
- pak1 (p21 protein (Cdc42/Rac)-activated kinase 1): (decreased process quality) WT + MO2-pak1 ZDB-PUB-140516-11
- parp3 (poly (ADP-ribose) polymerase family, member 3): (decreased occurrence) WT + MO1-parp3 ZDB-PUB-110131-18
- pgu: (process quality) pgu<m286/m286> (AB) ZDB-PUB-970210-22; (process quality) pgu<m300/m300> (AB) ZDB-PUB-970210-22
- pigk (phosphatidylinositol glycan anchor biosynthesis, class K): (process quality) pigk<tt261/tt261> ZDB-PUB-970210-36
- pio: (process quality) pio<tb202/tb202> ZDB-PUB-970210-16; (process quality) pio<ts41/ts41> ZDB-PUB-970210-16; (process quality) pio<tc276c/tc276c> ZDB-PUB-970210-16; 2 more
- pmela (premelanosome protein a): (process quality) pmela<th236a/th236a> ZDB-PUB-970210-16
- pnn (pinin, desmosome associated protein): (disrupted) WT + MO2-pnn ZDB-PUB-120727-18; (disrupted) WT + MO1-pnn ZDB-PUB-120727-18
- polr1a (RNA polymerase I subunit A): (delayed) polr1a<hi3639Tg/hi3639Tg> ZDB-PUB-150429-13
- polr1b (RNA polymerase I subunit B): (disrupted) hu5910Tg + MO1-polr1b ZDB-PUB-191029-1
- psenen (presenilin enhancer, gamma-secretase subunit): (process quality) WT + MO1-psenen ZDB-PUB-170314-5; (process quality) WT + MO2-psenen ZDB-PUB-170314-5
- ptch1 (patched 1): (decreased process quality) ptch1<tj222/tj222> (AB) ZDB-PUB-111027-21
- ptpn11a (protein tyrosine phosphatase non-receptor type 11a): (disrupted) WT + MO4-ptpn11a ZDB-PUB-200802-4
- rlbp1a (retinaldehyde binding protein 1a): (decreased intensity) WT + MO1-rlbp1a ZDB-PUB-080826-17
- rlbp1b (retinaldehyde binding protein 1b): (decreased intensity) WT + MO1-rlbp1b ZDB-PUB-080826-17
- rpl18 (ribosomal protein L18): (delayed) rpl18<zf3219/zf3219> (TU) ZDB-PUB-200222-2
- rps14 (ribosomal protein S14): (delayed) rps14<zf626/zf626> (AB) ZDB-PUB-160525-11
- rtf1 (RTF1 homolog, Paf1/RNA polymerase II complex component): (disrupted) rtf1<kt641/kt641> ZDB-PUB-070907-8
- sah: (process quality) sah<tq251e/tq251e> ZDB-PUB-970210-16
- sbl: (process quality) sbl<to4/to4> ZDB-PUB-970210-16
- scn1lab (sodium channel, voltage-gated, type I like, alpha b): (increased spatial extent of a process) scn1lab<uio202/uio202> (AB) ZDB-PUB-200226-7
- sdc2 (syndecan 2): (decreased occurrence) AB + MO4-sdc2 ZDB-PUB-090828-15; (decreased occurrence) AB + MO5-sdc2 ZDB-PUB-090828-15
- sfpq (splicing factor proline/glutamine-rich): (process quality) sfpq<tr241/tr241> ZDB-PUB-970210-17; (process quality) sfpq<m427/m427> (AB) ZDB-PUB-970210-17
- six6b (SIX homeobox 6b): (process quality) WT + MO2-six6b ZDB-PUB-131119-56; (process quality) WT + MO2-six6b + MO4-tp53 ZDB-PUB-131119-56
- slc17a6b (solute carrier family 17 member 6b): (process quality) slc17a6b<tc257z/tc257z> ZDB-PUB-970210-36
- slc22a7b.1 (solute carrier family 22 member 7b, tandem duplicate 1): (abnormal) slc22a7b.1<sa365/sa365> (TL) ZDB-PUB-130425-7
- slc40a1 (solute carrier family 40 member 1): (disrupted) sd2Tg; y1Tg + MO1-slc40a1 ZDB-PUB-050818-2
- slc45a2 (solute carrier family 45 member 2): (disrupted) slc45a2<b4/b4> ZDB-PUB-080218-7; (disrupted) slc45a2<b4/+>; slc45a2<tm83a/+> ZDB-PUB-121206-42; (disrupted) slc45a2<ti225/ti225> ZDB-PUB-121206-42; 5 more
- sll: (process quality) sll<tu43/tu43> ZDB-PUB-970210-16
- smarca4a (SWI/SNF related BAF chromatin remodeling complex subunit ATPase 4a): (delayed) smarca4a<a8/a8> (AB) ZDB-PUB-000505-15; (delayed) smarca4a<a50/a50> (AB) ZDB-PUB-000505-15
- snap29 (synaptosome associated protein 29): (disrupted) WT + MO1-snap29 ZDB-PUB-110811-13
- sox10 (SRY-box transcription factor 10): (disrupted) sox10<m241/m241> (AB) ZDB-PUB-970210-23; (absent process) sox10<ci3020/ci3020> ZDB-PUB-250111-4
- supt5h (SPT5 homolog, DSIF elongation factor subunit): (disrupted) WT + MO2-supt5h ZDB-PUB-110110-24
- supt6h (SPT6 homolog, histone chaperone and transcription elongation factor): (process quality) supt6h<m313/m313> (AB) ZDB-PUB-970210-22
- tdo: (process quality) tdo<tg243/tg243> ZDB-PUB-970210-16; (process quality) tdo<tt245/tt245> ZDB-PUB-970210-16; (process quality) tdo<tp31/tp31> ZDB-PUB-970210-16; 7 more
- tfap2a (transcription factor AP-2 alpha): (disrupted) tfap2a<m780/m780> (AB) ZDB-PUB-970210-31; (disrupted) tfap2a<m610/m610> (AB) ZDB-PUB-970210-31; (delayed) tfap2a<ts213/ts213> ZDB-PUB-170302-2
- tjp1a (tight junction protein 1a): (process quality) tjp1a<tnh009b/tnh009b> (TU) ZDB-PUB-150429-6; (process quality) tjp1a<twl4/twl4> (TU) ZDB-PUB-150429-6; (process quality) tjp1a<twc2/twc2> (TU) ZDB-PUB-150429-6; 3 more
- tspan36 (tetraspanin 36): (disrupted) tspan36<wpr21e1/+> ZDB-PUB-080218-7; (process quality) tspan36<wpr21e1/+> ZDB-PUB-140513-142; (process quality) tspan36<wpr21e1/wpr21e1> ZDB-PUB-140513-142
- ttc8 (tetratricopeptide repeat domain 8): (disrupted) TL + MO3-ttc8 ZDB-PUB-100726-9
- tyr (tyrosinase): (decreased occurrence) tyr<zf3238/zf3238> (TU) ZDB-PUB-200123-3
- uchl3 (ubiquitin carboxyl-terminal esterase L3 (ubiquitin thiolesterase)): (decreased occurrence) AB + MO1-uchl3 ZDB-PUB-100105-30
- unm_t30760: (quality) unm_t30760<t30760> (TU) ZDB-PUB-060606-1
- unm_t30761: (quality) unm_t30761<t30761> (TU) ZDB-PUB-060606-1
- unm_t30763: (quality) unm_t30763<t30763> (TU) ZDB-PUB-060606-1
- unm_t30818: (quality) unm_t30818<t30818> (TU) ZDB-PUB-060606-1
- unm_t30824: (quality) unm_t30824<t30824> (TU) ZDB-PUB-060606-1
- unm_t30954: (quality) unm_t30954<t30954> (TU) ZDB-PUB-060606-1
- unm_t30981: (quality) unm_t30981<t30981> (TU) ZDB-PUB-060606-1
- unm_t31182: (quality) unm_t31182<t31182> (TU) ZDB-PUB-060606-1
- unm_t31306: (quality) unm_t31306<t31306> (TU) ZDB-PUB-060606-1
- unm_t31307: (quality) unm_t31307<t31307> (TU) ZDB-PUB-060606-1
- unm_t31418: (quality) unm_t31418<t31418> (TU) ZDB-PUB-060606-1
- unm_t31482: (quality) unm_t31482<t31482> (TU) ZDB-PUB-060606-1
- usb1 (U6 snRNA biogenesis 1): (process quality) AB + MO4-usb1 ZDB-PUB-151103-3; (process quality) AB + MO3-usb1 ZDB-PUB-151103-3
- usp10 (ubiquitin specific peptidase 10): (decreased occurrence) AB + MO1-usp10 ZDB-PUB-100105-30
- usp13 (ubiquitin specific peptidase 13): (decreased occurrence) AB + MO1-usp13 ZDB-PUB-100105-30
- usp20 (ubiquitin specific peptidase 20): (decreased occurrence) WT + MO1-usp20 ZDB-PUB-100105-30
- usp28 (ubiquitin specific peptidase 28): (decreased occurrence) AB + MO1-usp28 ZDB-PUB-100105-30
- usp3 (ubiquitin specific peptidase 3): (decreased occurrence) AB + MO2-usp3 ZDB-PUB-100105-30
- usp36 (ubiquitin specific peptidase 36): (decreased occurrence) AB + MO1-usp36 ZDB-PUB-100105-30
- usp43a (ubiquitin specific peptidase 43a): (decreased occurrence) AB + MO1-usp43a ZDB-PUB-100105-30
- usp45 (ubiquitin specific peptidase 45): (decreased occurrence) AB + MO1-usp45 ZDB-PUB-100105-30
- usp48 (ubiquitin specific peptidase 48): (decreased occurrence) AB + MO1-usp48 ZDB-PUB-100105-30
- usp53a (ubiquitin specific peptidase 53a): (decreased occurrence) AB + MO2-usp53a ZDB-PUB-100105-30
- usp7 (ubiquitin specific peptidase 7 (herpes virus-associated)): (decreased occurrence) AB + MO1-usp7 ZDB-PUB-100105-30
- van: (process quality) van<ty6d/ty6d> ZDB-PUB-970210-16
- vav2 (vav guanine nucleotide exchange factor 2): (disrupted) vav2<ty127/+> ZDB-PUB-970210-21
- vps18 (VPS18 core subunit of CORVET and HOPS complexes): (disrupted) WT + MO1-vps18 ZDB-PUB-050711-9; (disrupted) vps18<hi2499aTg> ZDB-PUB-050711-9; (disrupted) vps18<hi2499aTg/hi2499aTg> ZDB-PUB-020521-9
- vps28 (VPS28 subunit of ESCRT-I): (decreased occurrence) vps28<tju6/tju6> (TU) ZDB-PUB-190110-6
- vps39 (VPS39 subunit of HOPS complex): (disrupted) vps39<t20290/t20290> ZDB-PUB-071219-18
- woe: (process quality) woe<tr221z/tr221z> ZDB-PUB-970210-36

Further genes annotated to more specific terms (107):
pax3a, pomca, hipk2, fam, cav1, lcl, sf3b1, pdhb, jam3b, nob, hps4, inpp5e, zic2a, ric, ubxn4, fet, unm_tz224, unm_ti205, unm_tj218, zic2b, atoh7, bbs4, bloc1s1, rab11a, ocrl,
atp6v0d1, mkks, tig, sltn, mac, crb2a, ltk, rax, pmelb, unm_tm97c, erbb3b, sdc4, copb1, unm_tg283c, zwa, brk, prkci, led, cdh2, hoxa13a, slc24a5, edi, pew, yoc, unm_tz249,
cct2, kef, trpm7, dim, arl6, pals1a, inpp5b, unm_tn14, smarce1, atp6ap1b, tar, obscnb, bst, cfap418, tshr, hei, unm_tc327c, cep131, clx, sum, qua, bri, pomt2, creb3l2, htt,
unm_ti201, tenm3, kif3a, unm_to253, drp, tod, hps1, cdh11, eif3ba, snord44, exoc5, copa, unm_ta53b, yob, snord118a, unm_tc218, cdc42, mlpha, mrd, nkl, unm_tw212c, crhb, tnd, pax7a, copb2,
lnd, mat, bed, snord26, rpl11, rab3ip, dio2
